Organism: Homo sapiens
Source: DisGeNET, all sources
Class: Disease or Syndrome

Score 0.1 to 0.3 (2):
- ACVRL1 (activin A receptor like type 1)
- ENG (endoglin)

Score below 0.1, mostly text-mined (12):
AQP4, ICAM1, IL1B, MYD88, CCL2, TLR4, TNF, SMUG1, BCAS3, MAVS, AZIN2, GADL1

Disease: Brain Abscess
UMLS: C0006105
